NONMMUG041555
Mus musculus, miEAA, NPInter mature

microRNAs (5):
mmu-miR-135a-5p, mmu-miR-135b-5p, mmu-miR-147-3p, mmu-miR-210-3p, mmu-miR-5129-3p
